Set: Leber hereditary optic neuropathy
Species: Homo sapiens
Database: Enrichr library Rare Diseases AutoRIF Gene Lists
Set type: genes associated with a disease
Resource: https://amp.pharm.mssm.edu/geneshot/

Genes (212):
AIPL1, CPD, PRKN, ERG, THY1, OPTN, PGC, RP1, XBP1, TERT, TULP1, RPGRIP1, PGD, POLG, C4A, PTTG1, GSTT1, HLA-DRB1, MRPS12, C2, NRL, ELP1, MYOC, CIC, TFAM,
EGF, ELOVL4, PALM, TP53, MTR, NUB1, MFN2, CACNA1F, LRRK2, PEX1, MT-ATP6, SNCG, RHO, WDR36, ATXN7, PRPH2, GNAT1, CEP290, RS1, KIT, AGA, GUCY2D, GAN, PAX6, MAD2L1BP,
MAPK8, SRM, MFF, USH2A, MBP, PARL, RDH13, TPR, NXNL1, GSTM1, MT-ND1, RBP7, PRL, ABCA4, FRAS1, MTHFR, POMC, HBB, MAPT, APP, SPG7, CRX, OPA1, ESCO1, TGFBI,
MTRR, BDNF, MERTK, SRMS, YARS2, SLC7A14, NDUFA1, GAA, GALE, F2, ATF4, C3, SCN1A, COX10, NQO1, SOD2, MT-ATP8, MT-ND4, CNGB3, TSPO, CHAT, CYBA, MT-CO1, AIP, POLE,
NDUFS2, NUCLEOLIN, MT-ND4L, NR2E3, AFG3L2, CNGA3, STAR, DDC, TUBA1A, TRAPPC2, EPHX1, CRB2, RPE, WFS1, CAST, LRBA, PAH, PRKCA, TUBB3, RPGR, SLC25A46, NDUFS4, BAD, APC, PTGS2,
CRYAA, CA2, MT-ND5, CRYBB2, MAK, NPHP3, FH, COIL, FXN, GALT, TTPA, NDUFB11, ATG7, MYO7A, CABP4, DNM1L, NTS, NEDD8, GDAP1, SUCLA2, PRKY, KRT10, CASP3, NDUFV1, NPHP4,
MFN1, BAX, FAS, PDHA1, CRB1, RDH12, CNGB1, HARS2, LCA5, PTEN, TIMM8A, MT-ND2, NAV1, AQP4, MFRP, RP2, BCR, NYX, GCAT, ELF2, MCCC1, RPE65, OPA3, GAL, EBP,
CRB3, IMPG1, NDUFA13, SUCLG1, PINK1, NOS3, TUB, NRF1, CERKL, DDIT3, OPN4, TAT, HSD17B4, TGFB1, CYP1B1, MRPL47, ENDOG, MTOR, REN, TF, PRKX, TYR, ABO, ATAD3A, IMPG2,
NPS, SURF1, NOS2, MT-ND3, RB1, MT-CYB, APOE, MT-ND6, LRAT, KRT1, KIZ, BCS1L
